Channichthys rhinoceratus: curated Gene Ontology annotations
Source: UniProt-GOA
Evidence codes: ISS sequence or structural similarity

nitrite reductase activity (molecular function, GO:0098809)
- mb (Myoglobin): enables, ISS

oxygen carrier activity (molecular function, GO:0005344)
- mb: enables, ISS

peroxidase activity (molecular function, GO:0004601)
- mb: enables, ISS

removal of superoxide radicals (biological process, GO:0019430)
- mb: involved in, ISS

sarcoplasm (cellular component, GO:0016528)
- mb: located in, ISS
